Transcription factor: RUNX3 (RUNX family transcription factor 3)
Species: Homo sapiens
Database: ChEA3 tissue library, endocrine glands
Content: genes co-expressed with the factor in samples of this tissue

Co-expressed genes (300):
DDX50P2, RP11-603B24.1, PRG4, RP11-467L19.8, GNMT, GARIN1B, OR8B6P, RP11-560B16.5, PCDHB17P, OR13C3, HERC2P7, SPO11, DNAJC5G, RPS24P17, RPS3AP1, RP11-366M4.17, OR3A1, RP11-123M21.2, RP11-138H8.4, RP13-580B18.2, MGAT4EP, HMGA1P3, HORMAD2, DRGX, CXorf58,
RP11-1072N2.2, RPL12P34, PAX3, MTMR8, SLC8A3, AC098831.4, ENSAP1, ACTG1P19, GABARAPL3, FHP1, RP5-1107A17.2, OR8B7P, HNRNPA3P12, RP3-514P16.1, RP11-266L9.1, HSPD1P11, SYNGR4, RPL23AP28, SMC1B, RP11-295H24.3, RPL23AP62, FMNL1, DBNDD1, DNMT3L, RANP4,
RPS15AP12, RP11-6B6.3, FAUP2, SPATA22, DRC7, PCDHB5, RP11-129B9.1, RP11-277P12.6, RP11-65N13.6, RLN2, TCP11, ANP32BP3, RP3-399J4.2, TNNI3K, PXDNL, TPI1P1, RPSAP18, HOXD10, RAD51AP2, NPM1P35, DDX50, PAGE2B, LAMB4, CCR6, SUGT1P2,
CACNG2, RPS24P13, APOBEC3G, AC008686.1, RPS4XP9, TPM3P9, BACH2, AC108039.1, RP11-349N19.2, CYLC2, PCDHB18P, RP11-567M21.3, RBM8B, RP11-177B4.1, SLC22A3, ZDHHC22, AL592183.1, AL928654.7, AL360294.1, SHC1P2, TERB1, TBX6, CFAP210, RP11-257K9.8, RPL6P25,
REEP1, FBXO45, RPL23AP24, UBTFL9, RP11-149F8.3, TMEM39A, ACSM6, RP11-307L3.2, SVOP, TEN1, FH, BEST2, CFAP410, C22orf46P, DCAF4L2, LINC03042, TP73, CKLF-CMTM1, HORMAD1, RP1-89D4.1, TMEM109, IL10, NANOGP1, IL12B, AC115617.2,
CH17-5A7.1, RP11-592N21.1, H2AC1, RPS6P21, EGLN3, ARHGAP42P5, TEN1-CDK3, B4GAT1, AXDND1, GABRP, TPM4P1, KLRK1, ARSG, RPL5P12, TAFA3, RP11-43P5.1, PRAME, MCTS2, MTND1P32, SUN3, CLN8, SLC6A20, RP5-828K20.1, RPSAP29, LUZP4,
ZNF354C, CABP4, RPSAP74, RP11-29O13.1, SEC11A, DNAJC21, DNAH3, DUX4L19, GALK2, HTATSF1P1, AC009487.6, LINC00933, RP11-1113L8.6, TFB1M, FHIT, LRRC37A9P, FLG2, TRIM16, PRR16, C3orf18, SCN11A, RP11-680E19.1, AC073055.2, RP5-890O15.3, CCNB1IP1,
CCDC28A-AS1, CTB-159G17.4, NEIL2, BCAT2, SKOR1, AADAT, ANGPT4, DNAL1, RPGRIP1, RP1-27O5.3, BCOR, TP63, AC104389.2, LYPD4, CD5, SH2D1B, PNPLA5, RGPD3, RPSAP53, NCR1, GALNT4, SLC25A48, ADH6, RP11-290O12.1, G6PC1,
IL40, NANOS3, LRRC46, SCGB2A2, PRRG3, RRP1B, FGF23, C10orf95, NPAP1P3, CALM2P2, POLL, SPEF2, RP11-462B18.1, AC026248.1, REG3A, SRGAP1, SUSD5, TCL1A, VAV1, PHAX, FADS6, CPAP, FLRT1, CHST5, RBFOX3,
SEPTIN12, OTC, IFT88, BUB1, RPL12P4, GPR85, GTF3C2, LPAR4, NPIPB4, C19orf67, MYOG, APELA, SALL4, VIL1, OTUD6A, TTL, SSR1, PCDHGA10, RP11-113I24.1, RPS6KL1, DIS3L, TBC1D3P2, GVQW1, ARHGEF26, ARGFXP2,
RP11-307P22.1, UBTFL11, C1QBP, NAAA, CNPY3, RPL31P2, RPL12P13, KCNJ15, TLR10, RP11-492D6.3, ZNF395, TUBB8, PDGFA, RP11-312J18.5, PMS2P9, GP2, SOHLH2, ARHGAP9, YWHAQP5, FAM133A, FZD7, CHMP4B, PIGH, TEX11, PLD5,
RP11-497H16.7, EXOSC6, SPIB, RPL12P16, CPEB1, CREG2, TNFSF13B, RASGEF1B, UCKL1, MIXL1, CNKSR2, RP11-941H19.1, RP11-290L7.5, P2RX7, HEATR3, FAABTP, AC000367.1, CYSRT1, KCNK10, ANKRD16, RP3-499B10.3, SARDH, MOGAT3, HMGN1P14, PKP2
